# tooth mineralization

Organism: Canis lupus familiaris
Source: Gene Ontology annotations
Aspect: biological process
Evidence codes: IEA electronic annotation

The process in which calcium salts are deposited into calcareous tooth structures such as dental enamel, dentin and cementum.

Genes annotated directly (2):
- COL1A1 (collagen type I alpha 1 chain): involved in, IEA
- TSPEAR (thrombospondin type laminin G domain and EAR repeats): involved in, IEA

Further genes annotated to more specific terms (4):
- AMELX (amelogenin X-linked)
- FAM20A (FAM20A golgi associated secretory pathway pseudokinase)
- FAM20C (FAM20C golgi associated secretory pathway kinase)
- LOC119868741 (amelogenin, X isoform-like)

Identifier: GO:0034505
Synonyms: tooth calcification
Parent terms: is a biomineral tissue development; is a animal gross anatomical part developmental process; part of odontogenesis
Child terms with annotated genes: enamel mineralization (4)
